BHLHE40 (basic helix-loop-helix family member e40) (part 4 of 6)
Homo sapiens, GTRD 20.06

Method: at least one ChIP-seq meta-cluster of the factor in the promoter, -1000 to +100 bp from the transcription start site

Bound genes, continued:
GRPEL2, GRSF1, GRWD1, GSAP, GSDMD, GSDME, GSE1, GSE1-AS1, GSEC, GSG1, GSK3A, GSK3B, GSK3B-DT, GSKIP, GSN, GSN-AS1, GSPT1, GSR, GSTA4, GSTCD, GSTK1, GSTM3, GSTM4, GSTO2, GSTP1,
GSTZ1, GTF2A1, GTF2A1-AS1, GTF2A1L, GTF2A2, GTF2B, GTF2E1, GTF2E2, GTF2H1, GTF2H3, GTF2H4, GTF2I, GTF2IP1, GTF2IP12, GTF2IP4, GTF2IRD1, GTF2IRD1P1, GTF3A, GTF3C3, GTF3C4, GTF3C5, GTPBP1, GTPBP2, GTPBP3, GTPBP4,
GTPBP6, GTPBP8, GTSE1, GTSE1-DT, GTSF1L, GUCA2A, GUCD1, GUCY1A2, GUF1, GUK1, GULP1, GUSB, GUSBP1, GUSBP11, GUSBP2, GUSBP5, GVQW3, GXYLT1, GXYLT2, GYG1, GYG2, GYPA, GYPB, GYS1, GZF1,
H1-10, H1-4, H1-9P, H2AC10P, H2AC25, H2AC2P, H2AC4, H2AC8, H2AJ, H2AX, H2AZ1, H2AZ2, H2AZ2-DT, H2BC10, H2BC15, H2BC20P, H2BC26, H2BC2P, H2BC6, H2BC8, H2BP3, H3-3A, H3-3B, H3C12, H3C9P,
H3P19, H4C11, H4C13, H4C16, H4C4, H4C8, H6PD, HAAO, HABP4, HACD1, HACD3, HACE1, HACL1, HACL2, HADH, HADHB, HAGH, HAGHL, HAL, HAP1, HAPSTR1, HAPSTR2, HAR1B, HARS1, HARS2,
HAS1, HAS2, HAS3, HASPIN, HAUS2, HAUS3, HAUS4, HAUS5, HAUS5-DT, HAUS7, HAUS8, HAVCR2, HAX1, HBEGF, HBP1, HBS1L, HCCS, HCCS-DT, HCFC1, HCFC1R1, HCFC2, HCG15, HCG18, HCG20, HCG25,
HCG27, HCG9, HCK, HCP5, HCRTR1, HDAC1, HDAC10, HDAC11, HDAC2, HDAC3, HDAC4, HDAC4-AS1, HDAC5, HDAC6, HDAC7, HDAC9, HDGF, HDGFL2, HDHD5, HDHD5-AS1, HDIP1, HDLBP, HEATR1, HEATR5A, HEATR5A-DT,
HEBP2, HECA, HECTD1, HECTD4, HECW1, HECW2, HECW2-AS1, HEG1, HEIH, HELQ, HELZ, HELZ2, HEMGN, HEMK1, HEMK2, HENMT1, HERC1, HERC2P2, HERC3, HERC4, HERC5, HERC6, HERPUD1, HERPUD2, HERPUD2-AS1,
HES1, HES2, HES4, HES6, HES7, HEXA, HEXA-AS1, HEXD, HEXIM1, HEXIM2, HEY1, HEY2, HEY2-AS1, HFE, HGD, HGF, HGFAC, HGH1, HGS, HGSNAT, HHAT, HHEX, HHIP, HIBADH, HIBCH,
HIC1, HID1, HID1-AS1, HIF1A, HIF1A-AS3, HIGD1A, HIGD2B, HILPDA, HILPDA-AS1, HINFP, HINT1, HINT2, HINT3, HIP1, HIP1R, HIPK1, HIPK1-AS1, HIPK2, HIPK3, HIRA, HIRIP3, HIST1H3B, HIST1H3C, HIVEP1, HIVEP2,
HIVEP3, HJURP, HJV, HK1, HK2, HK2-DT, HLA-A, HLA-B, HLA-C, HLA-DMA, HLA-DMB, HLA-DPA1, HLA-DQA1, HLA-DQB1, HLA-DRA, HLA-DRB1, HLA-E, HLA-F-AS1, HLCS, HLCS-AS1, HLF, HM13, HM13-IT1, HMBOX1, HMBS,
HMCES, HMCN1, HMCN2, HMG20A, HMG20B, HMGA1, HMGA2, HMGA2-AS1, HMGB1, HMGB2, HMGB3P22, HMGB3P27, HMGCL, HMGCR, HMGCS1, HMGN1, HMGN2, HMGN3, HMGN4, HMGXB3, HMGXB4, HMMR, HMOX1, HMOX2, HMX3,
HNF1A, HNF4A, HNF4G, HNRNPA0, HNRNPA1, HNRNPA2B1, HNRNPA3, HNRNPAB, HNRNPC, HNRNPD, HNRNPDL, HNRNPF, HNRNPH1, HNRNPH2, HNRNPH3, HNRNPK, HNRNPL, HNRNPLL, HNRNPM, HNRNPR, HNRNPU, HNRNPUL1, HNRNPUL2, HNRNPUL2-BSCL2, HOGA1,
HOMER1, HOMER2, HOMER3, HOMEZ, HOOK1, HOOK2, HOOK3, HOPX, HOTAIRM1, HOXA1, HOXA2, HOXA4, HOXA5, HOXA6, HOXA7, HOXA9, HOXB-AS1, HOXB-AS3, HOXB-AS4, HOXB2, HOXB3, HOXB5, HOXB7, HOXC10, HOXC13,
HOXC4, HOXC5, HOXC6, HOXC9, HOXD10, HOXD11, HP1BP3, HPCA, HPCAL1, HPD, HPF1, HPGD, HPN, HPRT1, HPS1, HPS3, HPS4, HPS5, HPS6, HPSE, HPX, HRAS, HRC, HRCT1, HRH1,
HRH3, HRK, HROB, HS1BP3, HS1BP3-IT1, HS3ST2, HS3ST3A1, HS6ST1, hsa-mir-423, HSBP1, HSBP1L1, HSD11B1-AS1, HSD11B1L, HSD11B2, HSD17B10, HSD17B11, HSD17B14, HSD17B4, HSD17B6, HSD17B7, HSD17B7P2, HSD3B7, HSD52, HSDL1, HSF1,
HSF2, HSF2BP, HSF4, HSH2D, HSP90AA1, HSP90AB1, HSP90B1, HSPA12A, HSPA14, HSPA1A, HSPA2, HSPA2-AS1, HSPA4L, HSPA5-DT, HSPA5P1, HSPA6, HSPA8, HSPA9, HSPB2, HSPB2-C11orf52, HSPB3, HSPB7, HSPBAP1, HSPBP1, HSPD1,
HSPE1, HSPE1-MOB4, HSPG2, HSPH1, HTATIP2, HTD2, HTR3D, HTR5A, HTR5BP, HTR7, HTRA2, HTT, HTT-AS, HUS1, HYAL1, HYAL2, HYAL3, HYI, HYMAI, HYOU1, IAH1, IARS1, IARS2, IBA57, IBA57-DT,
ICA1L, ICAM1, ICAM2, ICAM3, ICAM4-AS1, ICAM5, ICE1, ICE2, ICMT, ICMT-DT, ID1, ID2, ID2-AS1, ID3, ID4, IDE, IDH1, IDH1-AS1, IDH3A, IDH3B, IDH3G, IDI1, IDI2-AS1, IDO2, IDS,
IDUA, IER2, IER3, IER3IP1, IER5, IFFO1, IFFO2, IFI16, IFI27L1, IFI30, IFI35, IFI44L, IFIH1, IFIT3, IFITM2, IFITM3, IFNAR1, IFNAR2, IFNG-AS1, IFNGR1, IFNGR2, IFNLR1, IFRD1, IFRD2, IFT122,
IFT140, IFT172, IFT20, IFT22, IFT25, IFT27, IFT38, IFT46, IFT52, IFT54, IFT56, IFT57, IFT70A, IFT70B, IFT74, IFT74-AS1, IFT81, IFT88, IGBP1, IGBP1P3, IGDCC4, IGF1, IGF1R, IGF2BP1, IGF2BP3,
IGF2R, IGFBP2, IGFBP3, IGFBP6, IGFBP7, IGFBPL1, IGFL2-AS1, IGFLR1, IGHMBP2, IGHV1-24, IGHV1-46, IGHV2OR16-5, IGHV7-27, IGHVII-30-1, IGKV6D-41, IGLV1-47, IGLV1-51, IGLV11-55, IGLV2-8, IGLV3-32, IGLV4-69, IGLV6-57, IGLV9-49, IGLVI-70, IGLVV-58,
IGLVV-66, IGSF11, IGSF3, IGSF9, IGSF9B, IHO1, IK, IKBIP, IKBKB, IKBKB-DT, IKBKE, IKBKG, IKZF1, IKZF2, IKZF3, IKZF4, IKZF5, IL10RA, IL10RB, IL11RA, IL12A, IL12A-AS1, IL12B, IL12RB1, IL12RB2,
IL13, IL15, IL15RA, IL16, IL17B, IL17C, IL17D, IL17RB, IL17RC, IL17RD, IL18R1, IL18RAP, IL1R1, IL1RN, IL20, IL20RB, IL21R, IL23A, IL23R, IL2RB, IL2RG, IL31RA, IL34, IL4I1, IL4R,
IL5, IL5RA, IL6R, IL6RP1, IL6ST, IL6ST-DT, IL7, IL9R, ILDR1, ILDR2, ILF2, ILF3, ILF3-DT, ILK, ILKAP, ILRUN, ILRUN-AS1, IMMP1L, IMMP2L, IMMT, IMMTP1, IMP3, IMP4, IMPA1, IMPA2,
IMPACT, IMPDH1, IMPDH1P10, IMPDH2, INAFM1, INAVA, INCENP, INF2, ING1, ING2, ING2-DT, ING3, ING5, INGX, INHA, INHBA, INHBE, INKA1, INKA2, INKA2-AS1, INO80, INO80B, INO80B-WBP1, INO80C, INO80E,
INPP1, INPP4A, INPP4B, INPP5A, INPP5B, INPP5D, INPP5F, INPP5J, INPP5K, INSIG1, INSIG1-DT, INSIG2, INSM1, INSM2, INSR, INTS1, INTS10, INTS11, INTS12, INTS13, INTS14, INTS15, INTS3, INTS4, INTS5,
INTS6, INTS6-AS1, INTS7, INTS9, INTU, IP6K1, IP6K2, IPMK, IPO11, IPO13, IPO4, IPO5, IPO8, IPO8P1, IPO9, IPO9-AS1, IPPK, IQANK1, IQCC, IQCE, IQCF4P, IQCH, IQCH-AS1, IQCK, IQCK-AS1,
IQCN, IQGAP2, IQGAP2-AS1, IQSEC1, IQSEC3, IQUB, IRAG1-AS1, IRAG2, IRAK1, IRAK2, IRAK3, IREB2, IRF2, IRF2-DT, IRF2BP2, IRF2BPL, IRF3, IRF5, IRF8, IRF9, IRGQ, IRS1, IRS2, IRS4, ISCA1,
ISCA2, ISCU, ISG15, ISG20, ISG20L2, ISLR2, ISM1, ISM2, ISOC1, ISOC2, IST1, ISY1, ISY1-RAB43, ISYNA1, ISYNA1P1, ITFG2-AS1, ITGA1, ITGA11, ITGA3, ITGA4, ITGA5, ITGA7, ITGA9, ITGA9-AS1, ITGAE,
ITGAL, ITGAV, ITGAX, ITGB1, ITGB1-DT, ITGB1BP1, ITGB2, ITGB2-AS1, ITGB3BP, ITGB4, ITGB5, ITGB6, ITGB7, ITGB8, ITGBL1, ITIH1, ITIH4, ITLN2, ITM2A, ITM2C, ITPK1, ITPKA, ITPKB-IT1, ITPKC, ITPR1,
ITPR1-DT, ITPR2, ITPRID2, ITPRIP, ITPRIPL2, ITSN1, ITSN2, IVD, IVNS1ABP, IWS1, IZUMO2, IZUMO4, JADE1, JADE2, JAG1, JAG2, JAK1, JAK2, JAK3, JAKMIP1, JAKMIP1-DT, JAKMIP3, JAM2, JAM3, JAML,
JARID2, JKAMP, JMJD1C, JMJD4, JMJD6, JMJD7, JMJD7-PLA2G4B, JMJD8, JMY, JOSD1, JOSD2, JPH2, JPH4, JPT1, JPT2, JPX, JRK, JSRP1, JTB, JTB-DT, JUN, JUNB, JUND, JUP, KANK1,
KANK2, KANK4, KANSL1, KANSL1-AS1, KANSL1L, KANSL3, KANTR, KASH5, KAT14, KAT2B, KAT5, KAT6A, KAT6B, KAT7, KAT8, KATNA1, KATNAL1, KATNAL2, KATNB1, KATNBL1, KAZALD1, KAZALD1-DT, KAZN, KBTBD11-OT1, KBTBD2,
KBTBD3, KBTBD6, KBTBD6-DT, KBTBD8, KCMF1, KCNA6-AS1, KCNAB2, KCNC1, KCNC3, KCNC4, KCND1, KCND2, KCND3, KCNE4, KCNF1, KCNH1, KCNH2, KCNH3, KCNH4, KCNIP2, KCNIP2-AS1, KCNIP3, KCNIP4, KCNJ11, KCNJ12,
KCNJ2, KCNJ2-AS1, KCNJ4, KCNJ6, KCNK1, KCNK12, KCNK4, KCNK5, KCNK7, KCNMA1, KCNMB4, KCNN1, KCNN2, KCNN3, KCNN4, KCNQ1, KCNQ1-AS1, KCNQ1OT1, KCNQ2, KCNQ4, KCNQ5, KCNS2, KCNS3, KCNT1, KCP,
KCTD1, KCTD10, KCTD11, KCTD12, KCTD13, KCTD14, KCTD15, KCTD16, KCTD17, KCTD18, KCTD19, KCTD2, KCTD20, KCTD21, KCTD21-AS1, KCTD3, KCTD5, KCTD6, KCTD7, KCTD8, KCTD9, KDELR1, KDELR3, KDM1A, KDM1B,
KDM2A, KDM2B, KDM3A, KDM3B, KDM4A, KDM4B, KDM4C, KDM5A, KDM5B, KDM5C, KDM6A, KDM6B, KDM7A, KDM7A-DT, KDM8, KDSR, KDSR-DT, KEAP1, KEL, KHDC1, KHDC1-AS1, KHDRBS1, KHDRBS3, KHK, KHNYN,
KHSRP, KIAA0232, KIAA0319L, KIAA0408, KIAA0513, KIAA0586, KIAA0753, KIAA0825, KIAA0930, KIAA1143, KIAA1191P1, KIAA1217, KIAA1328, KIAA1549, KIAA1586, KIAA1671, KIAA1671-AS1, KIAA1958, KIAA2012, KICS2, KIDINS220, KIF12, KIF13A, KIF13B, KIF14,
KIF15, KIF16B, KIF17, KIF18A, KIF18B, KIF1A, KIF1B, KIF21A, KIF21B, KIF22, KIF23, KIF23-AS1, KIF26B, KIF2A, KIF3A, KIF3B, KIF3C, KIF7, KIF9, KIFAP3, KIFC1, KIFC2, KIFC3, KIR2DL4, KIZ,
KLC1, KLC2, KLC3, KLC4, KLF1, KLF10, KLF11, KLF13, KLF14, KLF15, KLF16, KLF2, KLF2-DT, KLF3, KLF4, KLF5, KLF6, KLF7, KLHDC1, KLHDC10, KLHDC2, KLHDC3, KLHDC4, KLHDC8A, KLHDC8B,
KLHDC9, KLHL11, KLHL12, KLHL17, KLHL18, KLHL2, KLHL20, KLHL21, KLHL22, KLHL24, KLHL25P1, KLHL26, KLHL27, KLHL28, KLHL29, KLHL32, KLHL35, KLHL36, KLHL38, KLHL42, KLHL5, KLHL6, KLHL7, KLHL9, KLK12,
KLK15, KLK2, KLK3, KLK8, KLKP1, KLLN, KLRD1, KLRG1, KLRK1, KLRK1-AS1, KMT2A, KMT2B, KMT2C, KMT2D, KMT2E, KMT5A, KMT5AP2, KMT5B, KMT5C, KNL1, KNOP1, KPNA1, KPNA2, KPNA4, KPNA5,
KPNA7, KPRP, KPTN, KRABD3, KRABD4, KRAS, KREMEN1, KREMEN2, KRI1, KRR1, KRT16, KRT17, KRT18P12, KRT18P54, KRT18P55, KRT19P1, KRT42P, KRT7, KRT77, KRT78, KRT8, KRT80, KRT8P12, KRT8P28, KRTAP1-5,
KRTAP12-5P, KRTAP2-3, KRTAP2-4, KRTAP4-8, KRTAP5-5, KRTAP5-9, KRTAP5-AS1, KRTCAP2, KRTCAP3, KRTDAP, KSR1, KTN1, KTN1-AS1, KU-MEL-3, KXD1, KYAT1, KYAT3, L1CAM, L3HYPDH, L3MBTL1, L3MBTL2, L3MBTL3, L3MBTL4, LACC1, LACTB2,
LACTB2-AS1, LAG3, LAIR1, LAMA1, LAMA3, LAMA4, LAMA5, LAMB1, LAMC1, LAMC3, LAMP1, LAMTOR1, LAMTOR2, LAMTOR3, LAMTOR4, LAMTOR5, LAMTOR5-AS1, LANCL2, LAP3, LAPTM4A, LAPTM4B, LARGE-AS1, LARGE1, LARGE2, LARP1,
LARP1B, LARP1BP1, LARP4, LARP4B, LARS1, LARS2, LAS1L, LASP1, LATS1, LATS2, LAX1, LAYN, LBH, LBHD1, LBHD2, LBR, LBX2, LCA5, LCA5L, LCDR, LCE1B, LCE1E, LCE2A, LCE2B, LCE2D,
LCE3A, LCK, LCMT1, LCMT1-AS1, LCMT2, LCN10, LCN12, LCN15, LCN2, LCOR, LCORL, LCP1, LCT-AS1, LDAF1, LDAH, LDB1, LDB2, LDC1P, LDHA, LDHB, LDHC, LDLR, LDLRAD2, LDLRAD4, LDLRAP1,
LEF1, LEFTY1, LEFTY2, LEKR1, LEMD2, LENG8, LENG8-AS1, LENG9, LEO1, LEPR, LEPROT, LEPROTL1, LERFS, LETM1, LETM2, LFNG, LGALS1, LGALS7B, LGALS8, LGALS8-AS1, LGALS9C, LGALSL, LGI1, LGI3, LGI4,
LGMN, LHB, LHFPL1, LHFPL2, LHFPL3, LHFPL3-AS1, LHFPL4, LHFPL6, LHPP, LHX1, LHX2, LHX2-AS1, LHX6, LHX9, LIAT1, LIG1, LIG3, LIG4, LILRA4, LILRB1, LILRB3, LIMA1, LIMD1, LIMD2, LIME1,
LIMK2, LIMS1, LIMS2, LIN28B, LIN28B-AS1, LIN52, LIN54, LIN7B, LINC-PINT, LINC00174, LINC00200, LINC00240, LINC00304, LINC00309, LINC00327, LINC00334, LINC00336, LINC00347, LINC00383, LINC00426, LINC00463, LINC00466, LINC00467, LINC00469, LINC00471,
LINC00473, LINC00484, LINC00485, LINC00494, LINC00517, LINC00520, LINC00552, LINC00574, LINC00592, LINC00607, LINC00618, LINC00620, LINC00629, LINC00632, LINC00635, LINC00652, LINC00656, LINC00661, LINC00662, LINC00664, LINC00665, LINC00667, LINC00680, LINC00687, LINC00690,
LINC00706, LINC00707, LINC00839, LINC00847, LINC00853, LINC00857, LINC00863, LINC00869, LINC00870, LINC00877, LINC00879, LINC00881, LINC00886, LINC00910, LINC00921, LINC00922, LINC00926, LINC00933, LINC00934, LINC00937, LINC00939, LINC00940, LINC00941, LINC00954, LINC00957,
LINC00958, LINC00964, LINC00973, LINC01010, LINC01011, LINC01013, LINC01016, LINC01018, LINC01029, LINC01089, LINC01091, LINC01101, LINC01104, LINC01116, LINC01124, LINC01126, LINC01128, LINC01132, LINC01134, LINC01140, LINC01144, LINC01145, LINC01191, LINC01227, LINC01231,
LINC01258, LINC01264, LINC01267, LINC01270, LINC01275, LINC01278, LINC01280, LINC01285, LINC01287, LINC01291, LINC01336, LINC01347, LINC01348, LINC01354, LINC01359, LINC01381, LINC01392, LINC01409, LINC01414, LINC01419, LINC01426, LINC01429, LINC01431, LINC01435, LINC01446,
LINC01465, LINC01480, LINC01485, LINC01502, LINC01506, LINC01523, LINC01531, LINC01547, LINC01555, LINC01558, LINC01565, LINC01567, LINC01569, LINC01589, LINC01600, LINC01606, LINC01607, LINC01619, LINC01623, LINC01629, LINC01679, LINC01686, LINC01694, LINC01703, LINC01711,
LINC01728, LINC01730, LINC01756, LINC01767, LINC01770, LINC01778, LINC01779, LINC01780, LINC01787, LINC01812, LINC01844, LINC01852, LINC01871, LINC01885, LINC01886, LINC01888, LINC01902, LINC01914, LINC01915, LINC01924, LINC01925, LINC01944, LINC01962, LINC01970, LINC01990,
LINC02009, LINC02014, LINC02015, LINC02018, LINC02028, LINC02029, LINC02052, LINC02068, LINC02069, LINC02090, LINC02112, LINC02125, LINC02135, LINC02166, LINC02172, LINC02174, LINC02175, LINC02192, LINC02210, LINC02210-CRHR1, LINC02226, LINC02236, LINC02256, LINC02257, LINC02268,
LINC02274, LINC02275, LINC02288, LINC02323, LINC02339, LINC02352, LINC02356, LINC02363, LINC02366, LINC02367, LINC02371, LINC02372, LINC02377, LINC02391, LINC02404, LINC02449, LINC02453, LINC02454, LINC02470, LINC02482, LINC02541, LINC02572, LINC02576, LINC02577, LINC02579,
LINC02583, LINC02593, LINC02608, LINC02609, LINC02610, LINC02613, LINC02614, LINC02615, LINC02623, LINC02642, LINC02643, LINC02652, LINC02659, LINC02682, LINC02691, LINC02709, LINC02716, LINC02733, LINC02739, LINC02757, LINC02762, LINC02772, LINC02774, LINC02777, LINC02803,
LINC02831, LINC02843, LINC02846, LINC02851, LINC02863, LINC02870, LINC02873, LINC02875, LINC02880, LINC02898, LINC02900, LINC02901, LINC02902, LINC02907, LINC02909, LINC02912, LINC02914, LINC02958, LINC02971, LINC02980, LINC02984, LINC02985, LINC02987, LINC02995, LINC03008,
LINC03009, LINC03011, LINC03034, LINC03040, LINC03051, LINC03052, LINC03053, LINC03062, LINC03100, LINC03102, LINC03143, LINC03146, LINC03227, LINC03235, LINGO1, LINS1, LIPA, LIPC-AS1, LIPE, LIPG, LIPH, LIPT1, LIPT2, LIPT2-AS1, LITAF,
LITATS1, LIX1L-AS1, LLGL1, LLGL2, LLPH, LLPH-DT, LMAN1, LMAN1L, LMAN2, LMAN2L, LMBR1, LMBR1L, LMBRD1, LMBRD2, LMCD1, LMF1-AS1, LMF2, LMLN, LMNA, LMNB1, LMNB1-DT, LMNB2, LMNTD2, LMO3, LMO4,
LMO7, LMO7-AS1, LMOD1, LMTK1, LMTK2, LMTK3, LMX1B-DT, LNC-LBCS, LNCATV, LNCMB1, LNCOC1, LNCOG, LNCTAM34A, LNP1, LNPEP, LNPK, LNX1, LNX2, LOC100128079, LOC100128655, LOC100130357, LOC100130612, LOC100131041, LOC100287290, LOC100287808,
LOC100288172, LOC100289230, LOC100419318, LOC100419861, LOC100419928, LOC100420321, LOC100420347, LOC100420514, LOC100420647, LOC100420683, LOC100420845, LOC100420930, LOC100421093, LOC100421257, LOC100421259, LOC100505942, LOC100506235, LOC100506444, LOC100507053, LOC100507384, LOC100652758, LOC100996437, LOC100996660, LOC100996696, LOC101926907,
LOC101927018, LOC101927143, LOC101927259, LOC101927344, LOC101927468, LOC101927557, LOC101927572, LOC101927608, LOC101927609, LOC101927661, LOC101927687, LOC101927702, LOC101927708, LOC101927793, LOC101927839, LOC101927993, LOC101928008, LOC101928053, LOC101928093, LOC101928188, LOC101928372, LOC101928401, LOC101928525, LOC101928622, LOC101928894,
LOC101929269, LOC101929408, LOC101929494, LOC101929566, LOC101929609, LOC101929657, LOC102546299, LOC102723324, LOC102723690, LOC102723701, LOC102723834, LOC102724023, LOC102724159, LOC105274304, LOC105369147, LOC105369167, LOC105369329, LOC105369728, LOC105369736, LOC105369885, LOC105369908, LOC105370024, LOC105370061, LOC105370103, LOC105370532,
LOC105370645, LOC105370777, LOC105370792, LOC105371062, LOC105371083, LOC105371129, LOC105371200, LOC105371559, LOC105371734, LOC105371899, LOC105372126, LOC105372253, LOC105372295, LOC105372430, LOC105372480, LOC105372705, LOC105372725, LOC105372738, LOC105372988, LOC105373418, LOC105373496, LOC105373974, LOC105374171, LOC105374524, LOC105374971,
LOC105374974, LOC105375903, LOC105376314, LOC105376713, LOC105376805, LOC105376892, LOC105377205, LOC105377797, LOC105378482, LOC105379311, LOC105379327, LOC105379829, LOC107984010, LOC107984399, LOC107984643, LOC107984851, LOC107984948, LOC107985020, LOC107986277, LOC107986448, LOC110467522, LOC112268136, LOC115308161, LOC122526780, LOC124900179,
LOC124900192, LOC124900193, LOC124900212, LOC124900228, LOC124900268, LOC124900275, LOC124900285, LOC124900311, LOC124900318, LOC124900339, LOC124900372, LOC124900375, LOC124900406, LOC124900414, LOC124900421, LOC124900439, LOC124900473, LOC124900476, LOC124900558, LOC124900637, LOC124900886, LOC124901355, LOC124901405, LOC124901449, LOC124901582,
LOC124902076, LOC124902280, LOC124902629, LOC124902769, LOC124902847, LOC124902923, LOC124902940, LOC124903031, LOC124903037, LOC124903092, LOC124903372, LOC124903418, LOC124903523, LOC124903629, LOC124903670, LOC124903852, LOC124903931, LOC124904048, LOC124904154, LOC124904411, LOC124904478, LOC124904522, LOC124904535, LOC124904582, LOC124904642,
LOC124904671, LOC124904686, LOC124904695, LOC124904767, LOC124904795, LOC124904890, LOC124904917, LOC124905013, LOC124905092, LOC124905119, LOC124905134, LOC124905258, LOC124906141, LOC124906209, LOC124906712, LOC124907913, LOC124909383, LOC127814295, LOC283683, LOC284788, LOC284798, LOC286177, LOC375196, LOC388282, LOC389602,
LOC403312, LOC644909, LOC646012, LOC646548, LOC646665, LOC729732, LOC730338, LOC730668, LOC93429, LOC93463, LOH12CR2, LONP1, LONP2, LONRF1, LONRF3, LOX, LOXL1, LOXL1-AS1, LOXL3, LOXL4, LPAR1, LPAR2, LPAR5, LPCAT1, LPCAT3,
LPCAT4, LPIN1, LPIN2, LPIN3, LPO, LPP, LPP-AS2, LPXN, LRAT, LRATD2, LRBA, LRCH1, LRCH3, LRCH4, LRFN2, LRFN4, LRG1, LRIF1, LRIG1, LRIG2, LRIG2-DT, LRIG3, LRIG3-DT, LRMDA, LRP1,
LRP10, LRP12, LRP2, LRP2BP, LRP3, LRP4-AS1, LRP5, LRP5L, LRP6, LRP8, LRPPRC, LRR1, LRRC1, LRRC14, LRRC14B, LRRC17, LRRC2, LRRC2-AS1, LRRC20, LRRC23, LRRC24, LRRC27, LRRC28, LRRC32, LRRC34,
LRRC36, LRRC37A16P, LRRC37A17P, LRRC37A3, LRRC37A5P, LRRC37B, LRRC4, LRRC40, LRRC41, LRRC42, LRRC43, LRRC45, LRRC47, LRRC49, LRRC51, LRRC52-AS1, LRRC56, LRRC57, LRRC58, LRRC59, LRRC61, LRRC63, LRRC7, LRRC7-AS1, LRRC71,
LRRC74B, LRRC75B, LRRC8A, LRRC8B, LRRC8C, LRRC8C-DT, LRRC8D, LRRC8E, LRRC9, LRRD1, LRRFIP1, LRRFIP2, LRRIQ3, LRRK2, LRRN4CL, LRRTM2, LRRTM3, LRSAM1, LRTM2, LRWD1, LSG1, LSM1, LSM10, LSM11, LSM12,
LSM14A, LSM14B, LSM4, LSM5, LSM6, LSM7, LSP1, LSP1P2, LSP1P4, LSR, LSS, LTA4H, LTAP1, LTB4R, LTBP1, LTBP2, LTBP3, LTBP4, LTBR, LTK, LTN1, LTO1, LTO1P1, LTV1, LUC7L,
LUC7L2, LUC7L3, LUCAT1, LUM, LURAP1L-AS1, LY6E, LY6G5C, LY6K, LY6S-AS1, LY75, LY75-CD302, LY86, LY86-AS1, LY9, LY96, LYAR, LYL1, LYLDT1, LYN, LYNX1, LYPD1, LYPD5, LYPD6, LYPLA1, LYPLAL1,
LYPLAL1-DT, LYRM1, LYRM2, LYRM4, LYRM9, LYSET, LYSMD1, LYSMD3, LYSMD4, LYST, LZIC, LZTFL1, LZTR1, LZTS1-AS1, LZTS2, LZTS3, M6PR, MAB21L2, MAB21L3, MAB21L4, MACC1, MACIR, MACO1, MACROD1, MACROH2A1,
MAD1L1, MAD2L1BP, MAD2L2, MADCAM1, MADD, MAEA, MAEL, MAF1, MAFA, MAFB, MAFF, MAFG, MAFG-AS1, MAFK, MAG, MAGEA12, MAGEB2, MAGED1, MAGED2, MAGEF1, MAGEH1, MAGI1, MAGI2, MAGI2-AS3, MAGIX,
MAGOH, MAGOH-DT, MAGOHB, MAGT1, MAHAC, MAIP1, MAJIN, MAK, MAK16, MAL, MAL2, MALAT1, MALSU1, MALT1, MAMDC4, MAML1, MAML2, MAML3, MAMLD1, MAN1A1, MAN1A2, MAN1B1, MAN1B1-DT, MAN1C1, MAN2A1,
MAN2A2, MANBA, MANBAL, MANEA-DT, MANEAL, MANF, MANSC1, MAOA, MAP1A, MAP1B, MAP1LC3A, MAP1LC3B, MAP1LC3B2, MAP1S, MAP2, MAP2K1, MAP2K2, MAP2K3, MAP2K4P1, MAP2K5, MAP2K5-DT, MAP2K7, MAP3K1, MAP3K10, MAP3K11,
MAP3K12, MAP3K13, MAP3K14, MAP3K15, MAP3K2, MAP3K2-DT, MAP3K20, MAP3K20-AS1, MAP3K21, MAP3K3, MAP3K4, MAP3K4-AS1, MAP3K5, MAP3K6, MAP3K7CL, MAP3K8, MAP3K9, MAP3K9-DT, MAP4, MAP4K1, MAP4K2, MAP4K3, MAP4K4, MAP4K5, MAP6D1,
MAP7-AS1, MAP7D1, MAP7D2, MAP9, MAPDA, MAPK1, MAPK10, MAPK11, MAPK12, MAPK13, MAPK14, MAPK1IP1L, MAPK3, MAPK6, MAPK6-DT, MAPK7, MAPK8, MAPK8IP2, MAPK8IP3, MAPK8IP3-AS1, MAPK9, MAPK9-DT, MAPKAP1, MAPKAPK3, MAPKAPK5,
MAPKAPK5-AS1, MAPKBP1, MAPRE1, MAPRE2, MAPRE3, MAPT, MARCHF10, MARCHF10-AS1, MARCHF2, MARCHF3, MARCHF4, MARCHF5, MARCHF6, MARCHF6-DT, MARCHF7, MARCHF8, MARCHF9, MARCO, MARF1, MARK2, MARK3, MARK4, MARS1, MARS2, MARVELD1,
MARVELD2, MASP1, MAST1, MAST2, MAST3, MAST4, MASTL, MAT1A, MAT2A, MAT2B, MATCAP1, MATCAP2, MATK, MATN1-AS1, MATR3, MAU2, MAX, MAZ, MB, MB21D2, MBD1, MBD2, MBD3, MBD4, MBD5,
MBD6, MBL1P, MBLAC2, MBNL1, MBNL2, MBNL3, MBOAT2, MBOAT7, MBP, MBTD1, MBTPS1, MBTPS2, MC5R, MCAT, MCC, MCCC1, MCCC2, MCEE, MCF2L, MCF2L2, MCFD2, MCHR1, MCL1, MCM10, MCM2,
MCM3, MCM3AP-AS1, MCM4, MCM5, MCM6, MCM7, MCM8, MCM8-AS1, MCM9, MCMBP, MCMDC2, MCOLN1, MCOLN3, MCRIP1, MCRIP2, MCRS1, MCTP1, MCTP2, MCU, MCUB, MDC1, MDFI, MDFIC, MDGA2, MDH1,
MDH1B, MDH2, MDK, MDM2, MDM4, MDN1, MDP1, ME1, ME3, MEA1, MEAF6, MEAK7, MECOM, MECP2, MECR, MED10, MED13, MED13L, MED14, MED15, MED16, MED20, MED21, MED22, MED23,
MED24, MED25, MED26, MED28, MED28-DT, MED29, MED31, MED4, MED8, MED9, MEF2A, MEF2C, MEF2C-AS1, MEF2C-AS2, MEF2D, MEG3, MEGF10, MEGF6, MEGF8, MEGF9, MEIKIN, MEIOB, MEIOC, MEIS1, MEIS2,
MEIS3, MELK, MELTF, MELTF-AS1, MEMO1, MEMO1P4, MEN1, MEOX1, MEPCE, MEST, MESTIT1, MET, METAP1, METAP1D, METAP2, Metazoa_SRP, METRN, METRNL, METTL13, METTL15, METTL17, METTL21A, METTL22, METTL25, METTL25B,
METTL26, METTL2A, METTL2B, METTL3, METTL4, METTL5, METTL8, METTL9, MEX3A, MEX3B, MEX3C, MEX3D, MFAP2, MFAP3, MFAP4, MFF, MFF-DT, MFGE8, MFHAS1, MFN1, MFN2, MFNG, MFSD1, MFSD11, MFSD12,
MFSD2A, MFSD8, MGA, MGAT1, MGAT2, MGAT3, MGAT4A, MGAT4B, MGAT5, MGAT5B, MGC12916, MGC16275, MGLL, MGME1, MGRN1, MGST1, MGST3, MHENCR, MIA, MIA2, MIA2-AS1, MIA3, MIAT, MIATNB, MIB1,
MIB2, MICA-AS1, MICAL2, MICAL3, MICALL1, MICALL2, MICB, MICOS10, MICOS10-DT, MICOS13, MICU1, MICU2, MICU3, MID1, MID1IP1, MIDEAS, MIDEAS-AS1, MIDN, MIEF1, MIEF2, MIEN1, MIER1, MIF, MIF4GD, MIF4GD-DT,
MIGA2, MIIP, MILIP, MIMS1, MIMT1, MINAR1, MINCR, MINDY1, MINDY2, MINDY2-DT, MINK1, MIOS, MIOX, MIPEP, MIPEPP3, MIPOL1, MIR1-1HG, MIR100HG, MIR1180, MIR1205, MIR1225, MIR1228, MIR124-1HG, MIR124-3, MIR1244-2,
MIR1245B, MIR1249, MIR127, MIR1284, MIR1286, MIR1288, MIR1289-1, MIR1302-3, MIR130AHG, MIR132, MIR137HG, MIR142HG, MIR145, MIR153-1, MIR1538, MIR155HG, MIR17HG, MIR181A2HG, MIR1915, MIR1915HG, MIR193A, MIR193B, MIR193BHG, MIR194-1, MIR194-2HG,
MIR199A1, MIR202HG, MIR2052HG, MIR210, MIR210HG, MIR212, MIR219A1, MIR22HG, MIR23A, MIR27A, MIR298, MIR3065, MIR3131, MIR3142HG, MIR3163, MIR3165, MIR3178, MIR3180-4, MIR3180-5, MIR3188, MIR3189, MIR3190, MIR3196, MIR3199-2, MIR31HG,
MIR320A, MIR320C1, MIR339, MIR34AHG, MIR3611, MIR3613, MIR3621, MIR3622B, MIR3659, MIR3659HG, MIR3667HG, MIR3681HG, MIR371A, MIR372, MIR378A, MIR378D2HG, MIR381, MIR381HG, MIR3912, MIR3913-1, MIR3921, MIR3926-2, MIR3928, MIR3939, MIR4252,
MIR4258, MIR4262, MIR4269, MIR4276, MIR4278, MIR4281, MIR4322, MIR4422HG, MIR4425, MIR4429, MIR4435-2, MIR4435-2HG, MIR4437, MIR4441, MIR4445, MIR4449, MIR4457, MIR4458HG, MIR4466, MIR4470, MIR4479, MIR4482, MIR4492, MIR449C, MIR4500HG,
MIR4512, MIR4513, MIR4515, MIR4519, MIR451B, MIR4522, MIR4525, MIR4526, MIR4531, MIR4536-1, MIR4636, MIR4638, MIR4659B, MIR4664, MIR4665, MIR4672, MIR4674, MIR4690, MIR4696, MIR4703, MIR4710, MIR4716, MIR4727, MIR4733, MIR4736,
MIR4754, MIR4757, MIR4766, MIR4767, MIR4787, MIR493, MIR4999, MIR502, MIR5087, MIR5091, MIR5093, MIR5094, MIR5188, MIR5192, MIR5194, MIR539, MIR548AI, MIR548AL, MIR548AQ, MIR548AU, MIR548AW, MIR548AY, MIR548C, MIR548K, MIR548XHG,
MIR550A2, MIR550B1, MIR5587, MIR5681A, MIR5695, MIR5696, MIR5699, MIR5700, MIR5708, MIR5787, MIR596, MIR602, MIR6068, MIR6075, MIR6079, MIR6089, MIR609, MIR638, MIR641, MIR657, MIR661, MIR663B, MIR6731, MIR6737, MIR6768,
MIR6781, MIR6815, MIR6821, MIR6833, MIR6853, MIR6858, MIR6860, MIR6864, MIR6891, MIR7-3, MIR7-3HG, MIR7111, MIR7153, MIR7155, MIR759, MIR760, MIR762, MIR762HG, MIR7849, MIR7974, MIR7976, MIR8089, MIR9-3HG, MIR95, MIR99AHG,
MIRLET7I, MIRLET7IHG, MIS18BP1, MISO1, MISP3, MITD1, MITF, MIX23, MIXL1, MKKS, MKLN1, MKLN1-AS, MKNK1, MKNK2, MKRN2, MKRN2OS, MKRN3, MKX, MLEC, MLF1, MLF1-DT, MLF2, MLH1, MLH3, MLKL,
MLLT1, MLLT10, MLLT3, MLLT6, MLST8, MLX, MLXIPL, MMAB, MMACHC, MMADHC, MMD, MMEL1, MMP1, MMP14, MMP16, MMP17, MMP2, MMP24OS, MMRN2, MMS19, MMUT, MNAT1, MND1, MNS1, MNT,
MNX1, MOAP1, MOB1A, MOB3A, MOB3C, MOB4, MOBP, MOCS3, MOGS, MOK, MON2, MORC1, MORC2, MORC2-AS1, MORC3, MORC4, MORF4L1, MORF4L2, MORN1, MORN2, MORN5, MOSMO, MOSPD2, MOSPD3, MOV10,
MOV10L1, MOXD2P, MPC1, MPC2, MPDU1, MPDU1-AS1, MPDZ, MPG, MPHOSPH10, MPHOSPH10P1, MPHOSPH6, MPHOSPH8, MPHOSPH9, MPI, MPIG6B, MPLKIP, MPND, MPP1, MPP7, MPRIP, MPST, MPV17, MPZ, MPZL3, MRAS,
MRE11, MREG, MRFAP1, MRFAP1L1, MRFAP1L2, MRGBP, MRGPRF, MRGPRG-AS1, MRM2, MRM3, MRM3P1, MRNIP, MRNIP-DT, MROCKI, MROH1, MROH5, MROH6, MROH7-TTC4, MROH8, MRPL11, MRPL12, MRPL16, MRPL18, MRPL19, MRPL2,
MRPL20, MRPL20-AS1, MRPL21, MRPL24, MRPL27, MRPL28, MRPL3, MRPL30, MRPL33, MRPL34, MRPL36, MRPL37, MRPL38, MRPL39, MRPL4, MRPL40, MRPL41, MRPL42, MRPL43, MRPL44, MRPL45, MRPL46, MRPL49, MRPL51, MRPL52,
MRPL54, MRPL57, MRPL57P7, MRPL58, MRPS11, MRPS12, MRPS14, MRPS15, MRPS16, MRPS17, MRPS18A, MRPS18B, MRPS18C, MRPS2, MRPS21, MRPS23, MRPS24, MRPS25, MRPS27, MRPS28, MRPS31, MRPS31P5, MRPS33, MRPS34, MRPS35,
MRPS5, MRPS6, MRPS7, MRPS9-AS1, MRRF, MRS2, MRTFA, MRTFB, MRTO4, MS4A1, MSANTD1, MSANTD2, MSANTD2-AS1, MSANTD3, MSANTD4, MSC, MSC-AS1, MSH5, MSH5-SAPCD1, MSH6, MSI1, MSI2, MSL1, MSL2, MSL3,
MSLN, MSMO1, MSMP, MSRB3, MST1, MST1L, MST1R, MSTO1, MSX1, MT-TP, MT1IP, MT1P3, MT1X, MT2A, MTA1, MTA1-DT, MTA2, MTA3, MTAP, MTARC2, MTCH1, MTCH2, MTCL1, MTCL2, MTCO3P12,
MTCO3P45, MTCP1, MTCYBP21, MTDH, MTERF1, MTERF3, MTERF4, MTF2, MTFP1, MTFR1, MTFR2, MTG1, MTG2, MTHFD1, MTHFD1L, MTHFD2, MTHFD2L, MTHFR, MTHFS, MTIF2, MTIF3, MTLN, MTM1, MTMR1, MTMR10,
MTMR12, MTMR14, MTMR2, MTMR3, MTMR4, MTMR7, MTMR8, MTMR9, MTMR9LP, MTNAP1, MTO1, MTOR, MTPAP, MTR, MTRES1, MTREX, MTRF1, MTRF1L, MTRFR, MTRR, MTSS1, MTSS2, MTTP, MTURN, MTUS1,
MTX1, MTX2, MTX3, MUC12-AS1, MUC13, MUC15, MUC6, MUS81, MVB12A, MVB12B, MVD, MVK, MVP, MX1, MX2, MXD1, MXD3, MXD4, MXI1, MXRA7, MXRA8, MYADM, MYBBP1A, MYBL1, MYBL2,
MYC, MYCBP2, MYCBP2-AS1, MYCBPAP, MYCL, MYCL-AS1, MYD88, MYDGF, MYEOV, MYG1, MYH10, MYH9, MYH9-DT, MYHAS, MYL11, MYL12-AS1, MYL12A, MYL12B, MYL2, MYL4, MYL5, MYL6, MYL6B, MYL6B-AS1, MYLIP,
MYLK3, MYMK, MYNN, MYO10, MYO15A, MYO15B, MYO16, MYO18A, MYO18B, MYO19, MYO1A, MYO1B, MYO1B-AS1, MYO1C, MYO1D, MYO1E, MYO1F, MYO1G, MYO5B, MYO6, MYO7A, MYO7B, MYO9A, MYO9B, MYOM2
